Organism: Homo sapiens
Source: miEAA, miRPathDB GO Biological process mature

microRNAs (1):
- hsa-miR-320c

microRNA set: positive regulation of hepatocyte proliferation
